Disease: primary ciliary dyskinesia 35
Species: Rattus norvegicus
Database: Rat Genome Database disease ontology annotations
Description: A primary ciliary dyskinesia that is characterized by autosomal recessive inheritance with absent outer dynein arms, immotile cilia, variable occurence of laterality defects and recurrent upper and lower respiratory infections and has material basis in homozygous mutation in the TTC25 gene on chromosome 17q21.
Identifier: DOID:0110620
Synonyms: CILD35; ODAD4-RELATED CONDITION; primary ciliary dyskinesia 35 with or without situs inversus
Parent terms: is a primary ciliary dyskinesia
Evidence codes: ISO sequence orthology; ISS sequence or structural similarity

Genes annotated directly (1):
- Odad4 (outer dynein arm docking complex subunit 4): ISO from OMIM; ISO from ClinVar PMID:25741868; ISS from MouseDO
